Fibroblast growth factor 19 (FGF19)
Therapeutic Target Database, clinical trial target

Gene: FGF19
Synonyms: FGF-19
Class: Heparin-binding growth factors family
Function: Involved in the suppression of bile acid biosynthesis through down-regulation of CYP7A1 expression, following positive regulation of the JNK and ERK1/2 cascades. Stimulates glucose uptake in adipocytes. Activity requires the presence of KLB and FGFR4. {ECO:0000269|PubMed:12815072, ECO:0000269|PubMed:16597617, ECO:0000269|PubMed:17623664, ECO:0000269|PubMed:19085950}.

Drugs by highest clinical status
Phase 2: Aldafermin
